# ZNF584 (zinc finger protein 584)

Organism: Homo sapiens
Source: ChEA3 tissue library, endocrine glands
Content: genes co-expressed with the factor in samples of this tissue

Co-expressed genes (300):
CHRM2 CTD-2301A4.1 CYP4F22 ADGRG4 DCC RP11-560G2.2 GCC1 UTS2B NUCLEOLINP1 TBPL2 KCNC2 GGTA1P RP11-280O24.3 RP11-606M12.1 RP11-254B13.4 RP11-745A24.2 RP11-522B15.6 RP11-69M1.3 ZDHHC12 TACR2 MTX1 SRRD FAM174C B9D1 GADD45G
LYSET CTC-512J14.7 CACNA1G C4BPA ALDH8A1 CHL1 ZNF492 DUXAP7 DHRS7B VMAC RP11-209A2.1 MSANTD1 ENTREP3 KLRG1 CD180 MRPL24 MTCO1P14 GRIA3 GPR12 TLR6 TFIP11 CACNA1F TBC1D27P SLC38A9 USP38
HNRNPA1P40 CD2BP2 NDUFA8 SYT9 PPP1R14A WASH2P CHEK2 MYB OAS1 SLC61A1 WASL DNASE1L3 P4HA3 DECR2 SCML4 PITPNA DHX29 TUBBP1 PIGW MRPS9 ZNF425 RNASEH2C GOLGA6L22 GMEB1 DCAKD
ZNF18 TRPM8 GFRAL SCHIP1 ZNF321P RP11-404O13.4 CTD-2184D3.1 TMEM67 ZNF90P1 RP11-382D8.5 MICOS13 CA14 PHKG2 B3GNT4 TNFRSF17 CXorf38 SLC23A3 MYT1L SEC14L3 CACNB4 WDR89 RP11-475C16.1 MYOZ3 MRPL14 CCDC167
ARMH4 ELOCP33 GADL1 ATP1B4 AURKAIP1 RIMKLA TNIP3 DAMA-236L13.20 RPL29P19 ZNF215 RP11-503N18.5 KLF4 CCDC157 ACTG1P17 NFKB1 RTL8C DPY19L2P2 HDAC4 SAMD15 ACSS2 ZNF660 ICA1L RP11-386I23.1 NDUFAF3 ZNF404
MRE11 POLN HFE CTD-2545G14.7 FAM180A TP53I13 RP11-353H3.1 ZNF780A COMMD3 TEDDM1 COL21A1 HSD3B7 DADB-127H9.10 TMEM156 HSD17B2 ASB18 ANKRD62 SSR2 TMPRSS3 SLC30A10 AC073065.3 RP11-124D2.7 CTD-2062F14.2 COMMD3-BMI1 HDHD5
NPAS3 SYTL4 MIS12 AMPD3 PAG1 OPRK1 OSBPL6 FAM204A SYT17 RP11-134G8.6 STAG1 RALBP1 FAM216A DGUOK ARSB RP11-425L10.1 NGEF CSNK2B OSTC RRM2 KIAA2012 STAC2 LYRM7 HYLS1 RPSAP75
RP11-465B22.3 ZNF169 FLAD1 NALF1 RP3-370M22.8 IAPP CORO7 DNAJC24 ZNF684 EIF4E2 SARDH IL1RAP TRIM34 CNPY4 BGN SMC5 NDN CHCHD3 FDPSP8 SPAAR AC006386.1 AC012005.1 CCDC117 ATP7A PRR19
ZNF707 BCL2L15 MTCO2P12 HMGB1P39 TMEM115 METTL8 PSMA1 RP11-848P1.9 DLEU1 RP11-10O17.1 UFD1 RPSAP15 MTRNR2L7 RASL10B TJAP1 CLDN12 PLEKHG2 SRD5A1 SPRYD7 C4BPB ERI3 RP1-283E3.4 NUAK2 FABP2 POLR2D
PPP2R1B ARMC10 BCAR3 TIMM21 ZNF774 NOM1 POU5F1 AC129778.2 RPL13P12 CTD-2026D20.3 ST3GAL2 WDR54 EPHA10 MOV10L1 ZNF385C NSUN5P2 ZBED5 STAT1 UQCRH RP5-994D16.11 ZFP92 RIOK1 RP11-270M14.1 SYDE2 SNRPA1
ZNF493 RNF125 TMIGD2 RP11-352E6.2 RPS6KB1 SELENOH HSD17B13 RFX2 PLXDC1 RP11-402K9.1 MTREX GID4 DMGDH SPC24 DYNLT3 ZNF7 SLC25A33 GABRA2 NKAPD1 DNAJC7 RIC3 ALKBH4 SF3B6 PLEK2 FAM220A
POGLUT1 GPALPP1 TMEM154 UQCRHL GNG5 HPSE NOTCH4 ZNF573 LRRC58 CHAF1B FXN GPRASP3 DNM1 CTSW EFCAB12 DDX11 GPR173 SH2D3A FZD3 ZNF519 CYP20A1 ZNF284 CA5A CTD-3035D6.1 WDR62
